# PMC6473030-Table 7.XLSX-Liste Of FOXP2 Regulated genes-List Of 80 Neuronal Proteins Identified By Oswald Et Al Front Cell Neurosci 2017 As Being Regulated By FOXP2 In A Human-Specific Manner FOXP2

Organism: Homo sapiens
Source: Enrichr library Rummagene transcription factors
Set type: gene sets mined from supplementary tables of open-access papers
Resource: https://rummagene.com/

Genes (82):
IFI30, NEU1, LONRF1, STAT5A, ZDHHC3, ADAP1, MARVELD1, MRPS6, GABRE, BACE2, MYH13, LRP3, STAT5B, STAT6, IL4R, LRRTM2, DICER1, MRPS10, NFE2L2, MAFF, JAK3, EZR, ROCK1, STAT3, MGST2,
HSP90AA4P, SERPINH1, EIF4G1, CDH11, FOXL1, IL13, PIM1, TMEM200A, IL4, KIF13B, JAK1, MRPS2, NR4A2, PABPC3, PAN3, PAIP1, KEAP1, RHOA, IL13RA1, HSP90AA1, AGO4, TARBP2, AGO1, ERP44, CFTR,
TNRC6A, HSD17B3, SEMA6D, RXYLT1, APH1A, DNMBP, DCDC2, SETBP1, PHOX2B, PCDHB16, MRPS5, EIF4E, AGO2, PTPRQ, TNRC6C, IL2RG, CDH4, JAK2, TNRC6B, TBX22, SOCS5, GPR160, MRPS16, MSN, MYH8,
LRRK2, NHERF1, PABPC1, ALG11, SEBOX, NFATC1, AGO3

Study: PMC6473030
